Organism: Mus musculus
Source: MSigDB 2026.2.Mm, GO cellular component

Members (12):
Tcirg1, Atp6v0b, Atp6v0d2, Atp6v0a4, Atp6v0a1, Atp6v0a2, Rnasek, Atp6v0d1, Atp6v0c, Atp6v0e2, Atp6ap2, Atp6v0e

Set: GOCC_PROTON_TRANSPORTING_V_TYPE_ATPASE_V0_DOMAIN
proton-transporting V-type ATPase, V0 domain
Exact source: GO:0033179
